# bullous congenital ichthyosiform erythroderma

Organism: Mus musculus
Source: Alliance of Genome Resources disease annotations
Evidence codes: IEA electronic annotation; TAS traceable author statement

An ichthyosis characterized by congenital erythema and widespread skin blistering, blisters develop into gray hyperkeratoses with a lichenified appearance, and that has material basis in heterozygous mutation in the KRT2 gene on chromosome 12q13.

Associated genes (1):
- Krt2 (keratin 2): implicated, TAS (Krt2<Mhdadsk2>) PMID:12533510 | implicated via orthology, IEA based on KRT2 (Hsa)

Identifier: DOID:0060877
Synonyms: bullous type ichthyosis; bullous type ichthyosis of Siemens; bullous type of ichthyosis; IBS; ichthyosis bullosa of Siemens; Siemens ichthyosis bullosa
Parent terms: is a autosomal dominant disease; is a ichthyosis; is a Genetic Skin Diseases
